GO term: regulation of mRNA splicing, via spliceosome
Species: Macaca mulatta
Database: Gene Ontology annotations
Description: Any process that modulates the frequency, rate or extent of mRNA splicing via a spliceosomal mechanism.
Identifier: GO:0048024
Synonyms: regulation of nuclear mRNA splicing, via spliceosome
Parent terms: is a regulation of RNA splicing; is a regulation of mRNA processing
Regulates: regulates mRNA splicing, via spliceosome
Child terms with annotated genes: regulation of alternative mRNA splicing, via spliceosome (51); negative regulation of mRNA splicing, via spliceosome (11); positive regulation of mRNA splicing, via spliceosome (9)
Aspect: biological process
Evidence codes: IBA biological aspect of ancestor; IEA electronic annotation

Genes annotated directly (2):
- HNRNPK (heterogeneous nuclear ribonucleoprotein K): involved in, IBA
- SRRM1 (serine and arginine repetitive matrix 1): involved in, IBA

Genes annotated directly: involved in, IEA (21):
MXRA7 JMJD6 SAP30BP CCNL2 KHDRBS3 CELF4 SRSF3 METTL16 TIA1 SRSF10 KHDRBS1 CCNL1 RBM20 KHDRBS2 H1-3 RBM39 H1-2 CELF6 LOC701413 LARP7 YTHDC1

Genes annotated directly: involved in, IBA; IEA (4):
CDK11, SON, RBM23, QKI

Further genes annotated to more specific terms (52):
SRSF4, HNRNPU, PTBP1, PCBP4, RBFOX1, CELF2, SRRM4, NUP98, HNRNPA1, FMR1, THRAP3, DDX5, RBFOX2, WTAP, NOVA2, ZBTB7A, RBM8A, CELF3, SRSF8, PUF60, CELF5, SRSF6, NSRP1, PRDX6, SAP18,
LOC713490, RBFOX3, THUMPD2, DDX17, SNW1, SRSF9, TIAL1, TRA2B, RBM7, C1QBP, A0A5F7ZPQ2, U2AF2, RBM5, RBM47, RBM15, HNRNPL, RBM24, SRSF7, NOVA1, RBM25, ARGLU1, NCBP1, RBM15B, RPS6KB1, SRSF12,
REST, RBM11
